Organism: Homo sapiens
Source: Probes & Drugs

Targets (24):
- MEN1 (menin 1): biochemical pActivity 4.58
- FFP: biochemical pActivity 4.5
- CYP1A2 (cytochrome P450 family 1 subfamily A member 2): biochemical pActivity 4.8
- ALOX15 (arachidonate 15-lipoxygenase): biochemical pActivity 6.6
- RORC (RAR related orphan receptor C): biochemical pActivity 4.45
- THPO (thrombopoietin): biochemical pActivity 5.3
- FTL (ferritin light chain): biochemical pActivity 4.4
- ALOX12 (arachidonate 12-lipoxygenase, 12S type): biochemical pActivity 4.7
- KDM4E (lysine demethylase 4E): biochemical pActivity 5.1
- MAPK1 (mitogen-activated protein kinase 1): biochemical pActivity 5.0
- PMP22 (peripheral myelin protein 22): biochemical pActivity 4.42
- MAPT (microtubule associated protein tau): biochemical pActivity 4.6
- KMT2A (lysine methyltransferase 2A): biochemical pActivity 4.58
- CYP2C19 (cytochrome P450 family 2 subfamily C member 19): biochemical pActivity 4.5
- LEF: biochemical pActivity 4.9
- HSD17B10 (hydroxysteroid 17-beta dehydrogenase 10): biochemical pActivity 4.65
- BLM (BLM RecQ like helicase): biochemical pActivity 4.3
- HIF1A (hypoxia inducible factor 1 subunit alpha): biochemical pActivity 5.25
- GLA (galactosidase alpha): biochemical pActivity 5.35
- ALDH1A1 (aldehyde dehydrogenase 1 family member A1): biochemical pActivity 4.4
- CYP3A4 (cytochrome P450 family 3 subfamily A member 4): biochemical pActivity 5.5
- NFKB1 (nuclear factor kappa B subunit 1): biochemical pActivity 4.9
- TSHR (thyroid stimulating hormone receptor): biochemical pActivity 4.8
- GMNN (geminin DNA replication inhibitor): biochemical pActivity 5.6

Compound: Tyrphostin AG 835
